GO term: lysophosphatidylethanolamine acyltransferase activity
Species: Saccharomyces cerevisiae S288C
Database: Gene Ontology annotations
Description: Catalysis of the transfer of acyl groups from an acyl-CoA to lysophosphatidylethanolamine.
Identifier: GO:0071618
Parent terms: is a lysophospholipid acyltransferase activity
Aspect: molecular function
Evidence codes: IDA direct assay; IMP mutant phenotype

Genes annotated directly (3):
- ALE1 (lysophospholipid acyltransferase): enables, IDA (part of phosphatidylethanolamine biosynthetic process; occurs in mitochondria-associated endoplasmic reticulum membrane contact site) PMID:17652094; IMP (part of phosphatidylethanolamine biosynthetic process; occurs in mitochondria-associated endoplasmic reticulum membrane contact site) PMID:17652094
- ALE2 (Ale2p): enables, IDA (part of phosphatidylethanolamine acyl-chain remodeling) PMID:39970228
- TGL3 (bifunctional triglyceride lipase/lysophosphatidylethanolamine acyltransferase): enables, IDA PMID:20016004
